Organism: Rattus norvegicus
Source: miEAA, miRWalk GO mature

microRNAs (3):
- rno-miR-1-3p
- rno-miR-206-3p
- rno-miR-320-3p

microRNA set: GO0014068 positive regulation of phosphatidylinositol 3 kinase cascade
